Organism: Homo sapiens
Source: Gene Ontology annotations
Aspect: biological process
Evidence codes: IDA direct assay; IGI genetic interaction; IMP mutant phenotype

Genes annotated directly (3):
- IL6 (interleukin 6): acts upstream of, IGI with STAT3 (has output RNAcentral:URS000034B6F5_9606) PMID:31507089
- LIN28B (lin-28 RNA binding posttranscriptional regulator B): involved in, IDA PMID:18951094
- STAT3 (signal transducer and activator of transcription 3): involved in, IMP (has output RNAcentral:URS000034B6F5_9606) PMID:31507089

GO term: negative regulation of primary miRNA processing
Any process that stops, prevents or reduces the frequency, rate or extent of primary microRNA processing.
Identifier: GO:2000635
Synonyms: negative regulation of pri-miRNA processing; negative regulation of primary microRNA processing
Parent terms: is a negative regulation of miRNA processing; is a regulation of primary miRNA processing
Regulates: negatively regulates primary miRNA processing
